Disease: amyotrophic lateral sclerosis type 26
Species: Rattus norvegicus
Database: Rat Genome Database disease ontology annotations
Description: An amyotrophic lateral sclerosis that is characterized by adult onset of upper and low motor neuron disease causing bulbar dysfunction and limb weakness and that has material basis in heterozygous mutation in the TIA1 gene on chromosome 2p13.
Identifier: DOID:0081380
Synonyms: ALS26; amyotrophic lateral sclerosis 26; amyotrophic lateral sclerosis-26 with or without frontotemporal dementia
Parent terms: is a autosomal dominant disease; is a amyotrophic lateral sclerosis
Evidence codes: ISO sequence orthology

Genes annotated directly (1):
- Tia1 (TIA1 cytotoxic granule-associated RNA binding protein): ISO from OMIM; ISO from ClinVar PMID:25741868
